# RFC4

Organism: Homo sapiens
Source: Harmonizome dataset MSigDB Cancer Gene Co-expression Modules
Set type: co-expressed gene
Association: gene-gene associations by co-expression of genes across collections of microarray samples
Measurement: gene expression by microarray or RNA-seq

replication factor C (activator 1) 4, 37kDa. The elongation of primed DNA templates by DNA polymerase delta and DNA polymerase epsilon requires the accessory proteins proliferating cell nuclear antigen (PCNA) and replication factor C (RFC). RFC, also named activator 1, is a protein complex consisting of five distinct subunits of 140, 40, 38, 37, and 36 kD. This gene encodes the 37 kD subunit. This subunit forms a core complex with the 36 and 40 kDa subunits. The core complex possesses DNA-dependent ATPase activity, which was found to be stimulated by PCNA in an in vitro system. Alternatively spliced transcript variants encoding the same protein have been reported. [provided by RefSeq, Jul 2008] (NCBI Entrez Gene Database, 5984)

Genes (193):
ABCF1, ACTL6A, AFG3L2, AKR7A2, ALG3, ASPM, ATP5MC3, ATP5PF, ATP5PO, ATXN10, BAZ1B, BIRC5, BUB1, BUB1B, BUB3, CAD, CCNA2, CCNB2, CCT2, CCT4, CCT5, CDK1, CDK11A, CEBPZ, CENPF,
CHAF1A, CKS1B, CKS2, CS, CTPS1, CYCS, DDX18, DDX19B, DDX39A, DEK, DGUOK, DKC1, DNAJC11, DNAJC9, DNMT1, DOCK3, DUT, EI24, EIF2S2, EIF3I, EPRS1, ESD, ESPL1, FANCI, FEN1,
FH, FOXM1, GARS1, GINS1, GINS2, GMNN, GOT2, GPN1, GTF2A2, H2AZ1, HADH, HAT1, HCCS, HDAC2, HDDC2, HMMR, HNRNPA2B1, HNRNPAB, HNRNPR, HNRNPU, HSPE1, IARS1, ICE1, IFRD1, ILF2,
IMMT, ITGB3BP, KHDRBS1, KHSRP, KIF11, KIF14, KNTC1, LIG1, LRPPRC, LSM2, LYPLA1, MARS1, MCFD2, MCM10, MCM2, MCM3, MCM4, MCM6, MCM7, METAP1, MLEC, MLH1, MMS19, MRPS18B, MRPS27,
MSH2, MSH6, MTCP1, MTREX, MTX2, NAE1, NASP, NCAPD2, NCBP2, NDC80, NDUFB3, NONO, NSD2, NUDC, NUP188, PABPC4, PAICS, PCLAF, PCNA, PDHB, PLK4, PMEL, POM121, PPM1G, PPP1CC,
PPT1, PRIM1, PRKDC, PRPS2, PSMB2, PTGES3, R3HDM1, RAD23A, RAD51AP1, RAD54L, RAN, RANBP1, RFC3, RFC4, RFC5, RPA1, RPA3, RRM1, RUVBL2, SAFB, SDHA, SEC63, SERP1, SET, SHMT2,
SLBP, SMC2, SMC4, SNRNP200, SNRPA, SNRPD1, SNRPE, SPAG5, SRPK1, SRRM1, SRSF1, SSB, SSBP1, SSRP1, STK24, SUPT16H, TARS1, TCEA1, TFDP1, TGDS, TIMELESS, TNPO3, TOMM70, TOP2A, TREX2,
TRIP13, TRRAP, TTK, TYMS, UBE2C, UBE2S, UNG, USP1, VDAC1, VDAC2, VDAC3, XPO1, XPO7, XPOT, YARS1, ZBTB35, ZPR1, ZWINT

Link: http://www.broadinstitute.org/gsea/msigdb/cards/MORF_RFC4
